epinephrine
Rattus norvegicus, DrugCentral

Targets (10):
- Adrb3 (adrenoceptor beta 3): pIC50 4.54; gpcr
- Adra2c (adrenoceptor alpha 2C): pKi 7.89; gpcr
- Adrb2 (adrenoceptor beta 2): pKi 6.14; gpcr
- Adra1d (adrenoceptor alpha 1D): agonist; pKi 6.3; gpcr
- Adra2b (adrenoceptor alpha 2B): pKi 7.89; gpcr
- Adrb1 (adrenoceptor beta 1): pKi 5.96; gpcr
- Adra1b (adrenoceptor alpha 1B): pKi 6.01; gpcr
- Adra2a (adrenoceptor alpha 2A): pKi 7.89; gpcr
- Adra1a (adrenoceptor alpha 1A): pIC50 6.2; gpcr
- Oprm1 (opioid receptor, mu 1): pKi 5.4; gpcr
